Gene set: BL2149 (TPR)
Species: Homo sapiens
Database: Harmonizome dataset NURSA Protein Complexes
Set type: protein complex
Association: protein-protein complex associations by identification of protein in complex recovered using IP-MS
Measurement: protein complex by immuno-precipitation followed by mass spectrometry

Genes (41):
- PRICKLE4 (prickle planar cell polarity protein 4)
- TUBB6 (tubulin beta 6 class V)
- H2BC17 (H2B clustered histone 17)
- ACTC1 (actin alpha cardiac muscle 1)
- NUMA1 (nuclear mitotic apparatus protein 1)
- EEF1A1 (eukaryotic translation elongation factor 1 alpha 1)
- DDX3X (DEAD-box helicase 3 X-linked)
- HNRNPU (heterogeneous nuclear ribonucleoprotein U)
- TUBA3C (tubulin alpha 3c)
- SPTBN1 (spectrin beta, non-erythrocytic 1)
- HSPD1 (heat shock protein family D (Hsp60) member 1)
- S100A9 (S100 calcium binding protein A9)
- TPR (translocated promoter region, nuclear basket protein)
- HNRNPD (heterogeneous nuclear ribonucleoprotein D)
- CPSF7 (cleavage and polyadenylation specific factor 7)
- HSPA5 (heat shock protein family A (Hsp70) member 5)
- LMNA (lamin A/C)
- HNRNPK (heterogeneous nuclear ribonucleoprotein K)
- KPNA2 (karyopherin subunit alpha 2)
- MAD1L1 (mitotic arrest deficient 1 like 1)
- HNRNPC (heterogeneous nuclear ribonucleoprotein C)
- TARDBP (TAR DNA binding protein)
- CSTA (cystatin A)
- HSPA9 (heat shock protein family A (Hsp70) member 9)
- EIF4A1 (eukaryotic translation initiation factor 4A1)
- HSPA1L (heat shock protein family A (Hsp70) member 1 like)
- TUBB3 (tubulin beta 3 class III)
- FLNA (filamin A)
- SPTAN1 (spectrin alpha, non-erythrocytic 1)
- HNRNPA1 (heterogeneous nuclear ribonucleoprotein A1)
- MATR3 (matrin 3)
- TUBA4A (tubulin alpha 4a)
- TUBA1B (tubulin alpha 1b)
- HSPA8 (heat shock protein family A (Hsp70) member 8)
- HSPA6 (heat shock protein family A (Hsp70) member 6)
- HSPB1 (heat shock protein family B (small) member 1)
- NONO (non-POU domain containing octamer binding)
- HNRNPM (heterogeneous nuclear ribonucleoprotein M)
- RPL13A (ribosomal protein L13a)
- SFPQ (splicing factor proline and glutamine rich)
- HCFC1 (host cell factor C1)
